Set: negative regulation of locomotion (GO:0040013)
Species: Caenorhabditis elegans
Database: WormEnrichr library GO Biological Process AutoRIF Predicted zscore
Set type: genes predicted for the term from their co-expression with genes already linked to it

Genes (200):
jac-1, ilcr-1, rab-3, nlr-1, dyc-1, aex-3, ncx-4, rpy-1, twk-2, aat-5, nrsn-1, W05H12.1, feh-1, T12A7.2, dlk-1, lev-10, unc-79, unc-44, bam-2, F10E7.9, tom-1, jph-1, unc-83, plc-1, B0198.3,
pitp-1, avr-14, unc-1, nssp-70, egl-2, cdka-1, gar-3, Y97E10AR.1, frm-3, jnk-1, miz-1, F26F12.3, Y64G10A.7, zoo-1, F33G12.6, nep-21, K05F1.6, ptp-3, mfsd-6, inx-1, nlg-1, tmc-1, C29H12.6, zfp-1, camt-1,
tbc-16, lin-14, dgk-3, unc-73, rgs-6, acy-1, nhr-1, sup-12, exc-7, C11E4.6, H01G02.3, unc-10, mapk-15, Y47A7.2, unc-104, bug-1, zfh-2, hlb-1, madd-2, kin-1, unc-103, tag-278, unc-64, ptp-1, unc-31,
hif-1, syg-1, dyn-1, zag-1, abts-3, unc-18, trp-2, lad-2, kin-29, nep-26, atgp-1, T13H5.1, syd-1, gfrl-1, C35E7.4, F21D12.3, dep-1, ida-1, unc-70, spv-1, fln-2, max-1, M02E1.1, che-12, spc-1,
tag-180, gpcp-1, ccb-1, fmil-1, sem-4, gpb-1, pde-4, egl-10, scd-1, unc-41, jip-1, unc-9, W03G11.4, jmjd-3.1, T28D6.4, attf-4, unc-77, unc-7, tpa-1, unc-49, ldb-1, olrn-1, sup-37, sma-9, unc-43,
klc-2, pdfr-1, ZK265.7, nep-11, cla-1, frm-8, shn-1, nrx-1, mpz-1, seb-3, cdk-14, rhgf-1, nhl-3, ndrr-2, tax-6, dgk-1, unc-53, unc-80, kin-2, rig-3, eat-4, rbf-1, nfki-1, ddr-2, ctbp-1,
ZK287.1, clip-1, F54E4.3, lgc-39, rpm-1, gpa-7, nhr-40, hlh-30, slo-1, daf-5, apl-1, dmsr-1, egl-8, lin-59, K09F5.6, mig-39, mig-10, unc-2, apa-2, ckr-2, cest-19, F57A8.1, DH11.5, unc-16, cah-6,
marc-5, hda-4, pde-1, Y54G2A.26, F32B5.7, gbb-1, W06H8.6, dop-5, H10E21.5, sad-1, nca-2, F28E10.1, C02B10.3, plx-2, trk-1, unc-36, pef-1, qui-1, egl-19, unc-13, sipa-1, ptl-1, egl-30, cpna-5, cfi-1
